Organism: Mus musculus
Source: miEAA, NPInter mature

microRNAs (193):
mmu-miR-377-3p, mmu-miR-215-5p, mmu-miR-670-3p, mmu-miR-384-3p, mmu-miR-211-5p, mmu-miR-497a-5p, mmu-miR-1a-3p, mmu-miR-758-3p, mmu-miR-192-5p, mmu-miR-32-5p, mmu-miR-322-5p, mmu-miR-301a-3p, mmu-miR-6395, mmu-miR-344e-3p, mmu-miR-135b-5p, mmu-miR-208a-3p, mmu-miR-151-3p, mmu-miR-7002-3p, mmu-miR-185-5p, mmu-miR-96-5p, mmu-miR-6339, mmu-miR-302c-3p, mmu-miR-34c-5p, mmu-miR-92b-3p, mmu-miR-33-5p,
mmu-miR-193a-3p, mmu-miR-7220-3p, mmu-miR-493-3p, mmu-miR-143-3p, mmu-miR-142a-3p, mmu-miR-721, mmu-miR-19a-3p, mmu-miR-31-5p, mmu-miR-135a-5p, mmu-miR-98-5p, mmu-miR-7229-5p, mmu-miR-196b-5p, mmu-miR-363-3p, mmu-miR-6353, mmu-miR-7b-5p, mmu-miR-204-5p, mmu-miR-138-5p, mmu-miR-139-5p, mmu-miR-382-5p, mmu-miR-290a-5p, mmu-miR-6386, mmu-miR-449a-5p, mmu-miR-302d-3p, mmu-miR-6389, mmu-miR-450a-5p,
mmu-miR-219a-5p, mmu-miR-1193-3p, mmu-miR-103-3p, mmu-miR-6240, mmu-miR-15b-5p, mmu-miR-134-5p, mmu-miR-140-5p, mmu-miR-22-3p, mmu-miR-6901-5p, mmu-miR-6342, mmu-miR-106a-5p, mmu-miR-302b-3p, mmu-miR-34b-5p, mmu-miR-17-5p, mmu-miR-344d-3p, mmu-miR-532-5p, mmu-miR-301b-3p, mmu-miR-146b-5p, mmu-miR-489-3p, mmu-miR-196a-5p, mmu-miR-340-5p, mmu-miR-433-3p, mmu-miR-1928, mmu-miR-147-3p, mmu-miR-187-3p,
mmu-miR-351-5p, mmu-miR-181c-5p, mmu-miR-338-3p, mmu-miR-544-5p, mmu-miR-190b-5p, mmu-miR-18b-5p, mmu-miR-448-3p, mmu-miR-6370, mmu-miR-195a-5p, mmu-miR-181a-5p, mmu-miR-7a-5p, mmu-miR-182-5p, mmu-miR-5129-3p, mmu-miR-652-3p, mmu-miR-543-3p, mmu-miR-199b-5p, mmu-miR-499-5p, mmu-miR-876-5p, mmu-miR-682, mmu-miR-206-3p, mmu-miR-107-3p, mmu-miR-29c-3p, mmu-miR-381-3p, mmu-miR-1961, mmu-miR-6419,
mmu-miR-6341, mmu-miR-877-5p, mmu-miR-199a-5p, mmu-miR-7670-3p, mmu-miR-130b-3p, mmu-miR-137-3p, mmu-miR-6382, mmu-miR-155-5p, mmu-miR-6349, mmu-miR-20a-5p, mmu-miR-299b-3p, mmu-miR-292a-5p, mmu-miR-296-5p, mmu-miR-25-3p, mmu-miR-146a-5p, mmu-miR-295-3p, mmu-miR-3085-3p, mmu-miR-379-5p, mmu-miR-291a-3p, mmu-miR-183-5p, mmu-miR-92a-3p, mmu-miR-218-5p, mmu-miR-500-3p, mmu-miR-293-5p, mmu-miR-431-5p,
mmu-miR-294-3p, mmu-miR-181b-5p, mmu-miR-10a-5p, mmu-miR-491-5p, mmu-miR-16-5p, mmu-miR-154-5p, mmu-miR-5127, mmu-miR-423-3p, mmu-miR-582-5p, mmu-miR-6394, mmu-miR-708-5p, mmu-miR-186-5p, mmu-miR-141-3p, mmu-miR-1192, mmu-miR-5624-3p, mmu-miR-425-5p, mmu-miR-370-3p, mmu-miR-133c, mmu-miR-665-3p, mmu-miR-15a-5p, mmu-miR-5124b, mmu-miR-3064-5p, mmu-miR-6367, mmu-miR-6921-5p, mmu-miR-330-5p,
mmu-miR-18a-5p, mmu-miR-485-5p, mmu-miR-136-5p, mmu-miR-362-5p, mmu-miR-320-3p, mmu-miR-210-3p, mmu-miR-3473a, mmu-miR-410-3p, mmu-miR-449b, mmu-miR-6540-5p, mmu-miR-590-5p, mmu-miR-7003-5p, mmu-miR-20b-5p, mmu-miR-488-3p, mmu-miR-6383, mmu-miR-449c-5p, mmu-miR-133b-3p, mmu-miR-106b-5p, mmu-miR-365-3p, mmu-miR-411-3p, mmu-miR-495-3p, mmu-miR-882, mmu-miR-93-5p, mmu-miR-367-3p, mmu-miR-1224-5p,
mmu-miR-200a-3p, mmu-miR-24-3p, mmu-miR-28a-5p, mmu-miR-29b-3p, mmu-miR-181d-5p, mmu-miR-1962, mmu-miR-153-3p, mmu-miR-328-3p, mmu-miR-539-3p, mmu-miR-409-3p, mmu-miR-19b-3p, mmu-miR-10b-5p, mmu-miR-6413, mmu-miR-194-5p, mmu-miR-30e-5p, mmu-miR-299a-5p, mmu-miR-1907, mmu-miR-503-5p

microRNA set: Gm20417
